Organism: Rattus norvegicus
Source: Rat Genome Database disease ontology annotations
Evidence codes: ISO sequence orthology

Genes annotated directly (1):
- Pcna (proliferating cell nuclear antigen): ISO from OMIM; ISO from ClinVar PMID:25741868

Disease: ataxia-telangiectasia-like disorder 2
An autosomal recessive cerebellar ataxia that is characterized by developmental delay, ataxia, and sensorineural hearing loss and that has material basis in homozygous mutation in the PCNA gene on chromosome 20p12.
Identifier: DOID:0081385
Synonyms: ATLD2; PCNA-related condition; PCNA-related progressive neurodegenerative photosensitivity syndrome
Parent terms: is a Ataxia Telangiectasia Like Disorder
